# embryonic liver development

Organism: Danio rerio
Source: ZFIN single-gene phenotypes, by affected structure or process
Aspect: biological process

The process occurring during the embryonic phase whose specific outcome is the progression of the liver over time, from its formation to the mature structure.

Genes whose perturbation gives this phenotype (4):
- add3a (adducin 3 (gamma) a): (decreased occurrence) add3a<sa819/sa819> ZDB-PUB-160816-1
- efnb1 (ephrin B1): (process quality) zf106Tg + MO2-efnb1 + MO3-efnb1 ZDB-PUB-161110-11; (process quality) efnb1<nim26/nim26> ZDB-PUB-161110-11
- ephb3b (eph receptor B3b): (process quality) zf106Tg + MO1-ephb3b + MO2-ephb3b ZDB-PUB-161110-11
- fscn1a (fascin actin-bundling protein 1a): (decreased occurrence) TU + MO1-fscn1a ZDB-PUB-160823-6

Identifier: GO:1990402
Parent terms: is a embryonic organ development
